ZFYVE26 (Homo sapiens): relations recorded in curated interaction databases

ZFYVE26 interacts with ALAS1 (IntAct/BioGRID) [PMID 25416956]; AP5S1 (BioGRID) [PMID 33961781]; ASB15 (IntAct/BioGRID) [PMID 32296183]; CBY2 (IntAct/BioGRID) [PMID 32296183]; CCDC125 (IntAct/BioGRID) [PMID 32296183]; CCDC136 (BioGRID) [PMID 32296183]; CEP44 (IntAct/BioGRID) [PMID 25416956, 32296183]; CFTR (IntAct) [PMID 35156780]; DAB1 (IntAct) [PMID 25416956]; FIS1 (BioGRID) [PMID 33961781]; GOLGA2 (IntAct/BioGRID) [PMID 25416956]; GPRASP2 (IntAct/BioGRID) [PMID 32296183]; H2AP (BioGRID) [PMID 33961781]; HMBOX1 (IntAct/BioGRID) [PMID 32296183]; HNRNPC (IntAct/BioGRID) [PMID 25416956]; HOOK2 (IntAct/BioGRID) [PMID 32296183]; KRT15 (IntAct/BioGRID) [PMID 25416956]; KRT27 (IntAct/BioGRID) [PMID 32296183]; KRT34 (IntAct/BioGRID) [PMID 32296183]; KRT40 (IntAct/BioGRID) [PMID 25416956, 32296183]; KRTAP10-3 (BioGRID) [PMID 25416956]; KRTAP10-7 (IntAct/BioGRID) [PMID 25416956, 32296183]; KRTAP10-9 (IntAct/BioGRID) [PMID 25416956]; LAMP2 (BioGRID) [PMID 34079125]; LAMTOR1 (BioGRID) [PMID 34079125].
ZFYVE26 interacts with MAGED1 (IntAct/BioGRID) [PMID 32296183]; MDFI (IntAct/BioGRID) [PMID 25416956, 32296183]; NPTN (BioGRID) [PMID 33961781]; OPRM1 (IntAct/BioGRID) [PMID 28514442, 33961781]; PLEKHF2 (IntAct/BioGRID) [PMID 32296183]; PNMA1 (IntAct/BioGRID) [PMID 25416956]; PNMA5 (IntAct/BioGRID) [PMID 25416956, 31515488]; PPP1R16A (IntAct/BioGRID) [PMID 32296183]; PPT1 (BioGRID) [PMID 26217791]; PRDM6 (IntAct/BioGRID) [PMID 32296183]; RAB9A (BioGRID) [PMID 34079125]; RUBCN (BioGRID) [PMID 33961781]; SPAG5 (IntAct/BioGRID) [PMID 21516116]; SPG11 (IntAct); SSX2IP (IntAct/BioGRID) [PMID 21516116]; TADA2A (IntAct/BioGRID) [PMID 25416956]; TCEANC (IntAct/BioGRID) [PMID 32296183]; TDO2 (IntAct/BioGRID) [PMID 25416956, 32296183]; TFIP11 (IntAct/BioGRID) [PMID 25416956, 31515488]; TOP3B (BioGRID) [PMID 35748872]; TRAF1 (IntAct/BioGRID) [PMID 25416956]; TTC23 (IntAct/BioGRID) [PMID 32296183]; USHBP1 (IntAct/BioGRID) [PMID 25416956, 32296183]; USP20 (BioGRID) [PMID 32296183]; VIRMA (BioGRID) [PMID 29507755].
ZFYVE26 is in a complex with AP5B1 (CORUM) [PMID 23825025]; AP5M1 (CORUM) [PMID 23825025]; AP5S1 (CORUM) [PMID 23825025]; AP5Z1 (CORUM) [PMID 23825025]; SPG11 (CORUM) [PMID 23825025].